Organism: Homo sapiens
Source: CellMarker 2.0
Tissue: Lung
Condition: Lung Cancer

Marker genes (7):
- CDKN2A (cyclin dependent kinase inhibitor 2A): review (PMID 32317009)
- CTL: experiment (PMID 32849643)
- FHIT (fragile histidine triad diadenosine triphosphatase): review (PMID 32317009)
- HTL (high L-leucine transport): experiment (PMID 32849643)
- MYCL (MYCL proto-oncogene, bHLH transcription factor): reported as MYCL1; review (PMID 32317009)
- STK11 (serine/threonine kinase 11): review (PMID 32317009)
- TLR-3: experiment (PMID 32849643)

Cell type: B-2 cell, Lung, Lung Cancer
Cell Ontology: CL:0000822
Papers: Shallow whole-genome sequencing of plasma cell-free DNA accurately differentiates small from non-small cell lung carcinoma. Genome medicine 2020 (PMID 32317009) | Contriving Multi-Epitope Subunit of Vaccine for COVID-19: Immunoinformatics Approaches. Frontiers in immunology 2020 (PMID 32849643)
